Familial Periodic Paralysis
Homo sapiens, DisGeNET, all sources

UMLS: C0030443
Class: Disease or Syndrome

Score 0.3 or more (1):
- KCNJ2 (potassium inwardly rectifying channel subfamily J member 2)

Score 0.1 to 0.3 (6):
SCN4A CACNA1S KCNJ18 FAH SLC4A1 ABCB6

Score below 0.1, mostly text-mined (11):
- KCNE3 (potassium voltage-gated channel subfamily E regulatory subunit 3)
- RYR1 (ryanodine receptor 1)
- H19 (H19 imprinted maternally expressed transcript)
- COL4A5 (collagen type IV alpha 5 chain)
- HLA-B (major histocompatibility complex, class I, B)
- KCNH2 (potassium voltage-gated channel subfamily H member 2)
- MB (myoglobin)
- PRKAA1 (protein kinase AMP-activated catalytic subunit alpha 1)
- PRKAA2 (protein kinase AMP-activated catalytic subunit alpha 2)
- PRKAB1 (protein kinase AMP-activated non-catalytic subunit beta 1)
- MCM3AP (minichromosome maintenance complex component 3 associated protein)
